# Encephalitis, St. Louis

Organism: Homo sapiens
Source: DisGeNET, all sources
Class: Disease or Syndrome

Score 0.1 to 0.3 (2):
- IRF5 (interferon regulatory factor 5)
- TNF (tumor necrosis factor)

Score below 0.1, mostly text-mined (270):
IL10, IL17A, IL6, CCL2, HLA-DRB1, IFNG, CRP, IL2, IL18, TNFSF13B, PTPN22, C3, CD247, CD40LG, ACE, TYK2, TLR9, BLK, CD70, CTLA4, ESR1, ETS1, HSPA4, HSP90AA1, IFNA1,
IFNA13, IL2RA, LEP, PRL, TLR2, TNFSF4, IFIH1, KLK3, FAS, CD28, CD48, CCR6, CR1, DNASE1, ARID3A, FCGR1A, FCGR3A, GZMB, CFH, HMGB1, IL1B, CXCL10, ISG20, CD180, S100B,
SELP, SNRPD1, SOAT1, TRIM21, STAT4, TGFB1, TNFAIP3, TNFRSF1B, TAM, AIM2, IKBKE, SH2B2, BTG3, IL22, FOXP3, AICDA, RBM45, ACR, ADM, AGT, AHR, APOE, APOH, FASLG, AQP4,
ARHGDIB, AXL, B2M, BAX, BCL2, TNFRSF17, BCYRN1, BDNF, CXCR5, BMPR2, KLF5, TSPO, CALM1, CALM2, CALM3, CALR, CAMK4, CAMP, CAT, CD14, MS4A1, CD33, CD36, CD40, CECR,
CCR1, CCR5, COX8A, CRH, CSF2, CSF3, CTRL, DNMT3A, ATN1, DTX1, ELANE, ELK1, EPHB2, F3, F5, FCGR2B, FCN2, FEN1, FN1, FPR1, GABRP, GATA3, GLS, CXCR3, GRIN2A,
GSN, HIF1A, HLA-B, HLA-DPB1, HLA-DQA1, HLA-DQB1, HLA-G, HMGN2, HNRNPC, HRAS, HRES1, HSPA1A, HSPA1B, HSPB1, HSPB2, HSP90AB1, IFI16, IFNB1, CXCL8, IL12B, IL15, IRF7, ITGAM, JAK2, LAIR1,
STMN1, LDLR, LGALS1, LTA, MDM2, MEF2D, MIF, MMP3, MTX1, NFIL3, NHS, GNE, OAS1, SERPINE1, PDCD1, PIK3CD, POU4F1, PTPA, MAPK1, PTN, PTPRC, RAB4A, RASA1, RELA, RFX1,
RLN2, S100A1, CCL5, CCL19, XCL1, SELL, SMN1, SMN2, SIGLEC1, SNRPC, SNRPN, SPTAN1, SRI, RO60, STAT1, STAT3, STAT5A, STAT5B, SYT1, TAP2, TRBV20OR9-2, TNFRSF4, UCHL1, VDR, VHL,
XIST, ZAP70, CXCR4, CDR3, SEMA7A, AOC3, TNFSF13, SNURF, HSPB3, FCGR2C, ADIPOQ, NCR2, NCR1, ATG5, ROCK2, HNRNPDL, IRF9, MERTK, ANP32B, CXCL13, C1QL1, KCNH4, PADI4, IL37, SGSM3,
ICOS, GAL, IL23A, CYCS, TREM1, KRT20, BANK1, RNPC3, APOM, KIR2DL5A, LSM2, IL21, SIGIRR, NOD2, GORASP1, NBEAL1, WNK1, RNF128, TASL, HAVCR2, IL17F, DBA2, SLAMF6, FCRL3, SLC5A11,
TNFRSF13C, KCNH8, DOCK11, GLT1D1, ZSWIM2, SGMS1, XKR6, MIR142, MIR146A, MIR152, MIR155, MIR17, MIR302D, MIR326, KIR2DL5B, MIR654, PSS, MIR939, MICA, APOA1-AS

UMLS: C0014060
